Organism: Rattus norvegicus
Source: SMPDB, Enrichment Map gene sets
Note: members projected from human orthologs

Genes (61):
- Rpl31 (ribosomal protein L31)
- Rpl27 (ribosomal protein L27)
- Rpl3 (ribosomal protein L3)
- Rps3a (ribosomal protein S3a)
- Rpl15 (ribosomal protein L15)
- Rps26 (ribosomal protein S26)
- Rps2 (ribosomal protein S2)
- Rpl14 (ribosomal protein L14)
- Rpl18a (ribosomal protein L18A)
- Rpl37 (ribosomal protein L37)
- Rpl39 (ribosomal protein L39)
- Rpl13a (ribosomal protein L13A)
- Rpl26 (ribosomal protein L26)
- Rpl30 (ribosomal protein L30)
- Rpl34 (ribosomal protein L34)
- Rps25 (ribosomal protein s25)
- Rpl23a (ribosomal protein L23A)
- Rpl10 (ribosomal protein L10)
- Rpl35 (ribosomal protein L35)
- Rplp0 (ribosomal protein lateral stalk subunit P0)
- Rps17l2 (ribosomal protein S17 like 2)
- Rpl13 (ribosomal protein L13)
- Rps27 (ribosomal protein S27)
- Rps16l1 (ribosomal protein S16 like 1)
- Rps3 (ribosomal protein S3)
- Rpl7 (ribosomal protein L7)
- Rps8 (ribosomal protein S8)
- Rpl11 (ribosomal protein L11)
- Rps15a (ribosomal protein S15a)
- Rpl35a (ribosomal protein L35A)
- Rps23 (ribosomal protein S23)
- Lars1 (leucyl-tRNA synthetase 1)
- Rpl19 (ribosomal protein L19)
- Fau (FAU ubiquitin like and ribosomal protein S30 fusion)
- Rpl23 (ribosomal protein L23)
- Rps11 (ribosomal protein S11)
- Rps29 (ribosomal protein S29)
- Rpl32 (ribosomal protein L32)
- Uba52 (ubiquitin A-52 residue ribosomal protein fusion product 1)
- Rps5 (ribosomal protein S5)
- Rpl17 (ribosomal protein L17)
- Rpsa (ribosomal protein SA)
- Rplp2 (ribosomal protein lateral stalk subunit P2)
- Rpl24 (ribosomal protein L24)
- Rps7 (ribosomal protein S7)
- Rpl27a (ribosomal protein L27A)
- Rps19 (ribosomal protein S19)
- Rps21 (ribosomal protein S21)
- Rpl28 (ribosomal protein L28)
- Rps10 (ribosomal protein S10)
- Rps20l2 (ribosomal protein S20 like 2)
- Rps6 (ribosomal protein S6)
- Rack1 (receptor for activated C kinase 1)
- Rpl18 (ribosomal protein L18)
- LOC100360522 (ribosomal protein P1-like)
- Rpl22 (ribosomal protein L22)
- Rpl4 (ribosomal protein L4)
- Rps12 (ribosomal protein S12)
- Rpl8l1 (ribosomal protein L8 like 1)
- Rps14 (ribosomal protein S14)
- Rps18l1 (ribosomal protein S18-like 1)

Pathway: Protein Synthesis: Leucine
Identifier: SMP0111873
